HMGCS2
Homo sapiens, miEAA, NPInter mature

microRNAs (16):
hsa-miR-3125 hsa-miR-107 hsa-miR-942-5p hsa-miR-1301-3p hsa-miR-29a-3p hsa-miR-554 hsa-miR-29b-2-5p hsa-miR-339-3p hsa-miR-130b-3p hsa-miR-767-3p hsa-miR-454-3p hsa-miR-136-3p hsa-miR-103a-2-5p hsa-miR-29c-3p hsa-miR-502-3p hsa-miR-103b
